Organism: Homo sapiens
Source: Enrichr library Rare Diseases AutoRIF ARCHS4 Predictions
Set type: genes associated with a disease
Resource: https://amp.pharm.mssm.edu/geneshot/

Genes (200):
ACAA2, ACAT1, ACO2, ACSM5, ACY1, ADI1, AGXT, AHCY, AHSA1, AIFM1, AIMP2, ALAS1, ALDH1L1, ALDH3A2, ALDH4A1, APOC1, ATP5F1B, ATP5F1C, ATP5IF1, ATP5MC1, ATP5PB, ATP5PF, AURKAIP1, BCAP31, C1QBP,
C6, CCT3, CCT5, CCT6A, CCT7, CES1, CHCHD10, CHCHD2, CHCHD4, CMBL, COA4, COQ8A, COQ9, COX4I1, COX5A, COX5B, COX6A1, CPB2, CYB5A, CYC1, CYCS, DCXR, DDT, DLAT, DYNLL1,
EBNA1BP2, EBP, ECH1, ECHS1, ECI2, EHHADH, EIF3I, EIF6, EPHX1, ETFA, FH, GAMT, GGCT, GHITM, GMNN, GOT1, GOT2, GPATCH4, GPX4, GRPEL1, GSTO1, HADHB, HAX1, HIBADH, HIGD1A,
HJV, HPR, HSPD1, LDHD, LSM3, MAT1A, MDH1, MDH2, MGST1, MGST2, MLXIPL, MPC2, MRPL11, MRPL12, MRPL14, MRPL15, MRPL20, MRPL21, MRPL24, MRPL27, MRPL34, MRPL36, MRPL37, MRPL40, MRPS15,
MRPS16, MRPS24, MRPS7, MT-CO2, MT-CO3, MTATP6P1, MTCH2, MTHFD1, NANS, NAXE, NDUFA8, NDUFA9, NDUFAB1, NDUFB9, NDUFC2, NDUFS6, NDUFS8, NDUFV2, NHP2, NME1, NME2, NOP16, NUDC, PA2G4, PACSIN3,
PARK7, PC, PCBD1, PCCB, PDCD5, PDHA1, PEBP1, PGM1, PHB1, PHYH, POLR2E, POR, PPIA, PPIF, PRDX1, PRDX3, PRDX4, PRDX5, PRDX6, PSMA2, PSMA3, PSMA5, PSMA7, PSMB1, PSMB2,
PSMB5, PSMB6, PSMB7, PSMC2, PSMD8, PSMG1, RAN, RIDA, RRAD, RUVBL1, SDHB, SDHD, SHMT1, SLC25A4, SLC25A5, SLC27A2, SLC31A1, SNRPA1, SNRPC, SNRPD3, SOD1, SORD, SPR, SSBP1, STBD1,
STRA13, TECR, TIMM13, TIMM23, TMEM14B, TMEM14C, TMT1A, TOMM22, TOMM5, TOMM6, TRAP1, TUBB4B, TUFM, TXN, UBE2L3, UQCC2, UQCRC1, UQCRFS1, UQCRH, UQCRQ, VDAC1, VDAC2, WDR77, WI2-1896O14.1, YIF1A

Gene set: Leigh syndrome
